Organism: Homo sapiens
Source: Enrichr library Rare Diseases AutoRIF ARCHS4 Predictions
Set type: genes associated with a disease
Resource: https://amp.pharm.mssm.edu/geneshot/

Genes (200):
ABCD1, ACSL1, ACSM5, AFM, AGT, ALB, ALDH4A1, AMBP, ANGPTL3, ANO6, ANXA11, AP5B1, APOA5, APOC1, APOC4-APOC2, APOH, ARAP1, ARG1, ARHGEF11, ARHGEF2, ASGR2, ATRN, BAG6, BCL2L1, BCL3,
BLVRB, C1RL, C2, C3, C4A, C5, C8A, C8B, CEBPB, CERS2, CFB, CHPF2, CHST15, CLCN7, CLUH, CPB2, CREG1, CTDSP1, CTSA, CTSD, CTSZ, CYP27A1, CYP2C9, DNASE1L1, DNM2,
DPYS, DYSF, EHBP1L1, EHD1, ELF4, ELL, EMILIN2, EPHX1, F11, F2, F5, F7, FCGRT, FGA, FGB, FGG, FGL1, FLII, FOXO4, FTCD, FURIN, GAA, GJB1, GNAI2, GNS,
GRINA, GRN, GUCD1, H6PD, HGD, HPN, HPR, HPX, HS1BP3, IGF2R, IL13RA1, ILRUN, ISY1-RAB43, ITIH1, ITIH2, ITIH3, ITIH4, KHNYN, KNG1, LAMP1, LDHD, LRP10, MAFG, MAN2B1, MAP2K3,
MAPKAPK2, MAT1A, MBL2, MFN2, MGAT1, MOB3C, MOGS, MST1, MYH9, MYO18A, MYO9B, NAGLU, NCOA4, NINJ1, NOP9, NPL, NPLOC4, NUCB1, OGDH, OGFR, ORM1, ORM2, OSGIN1, P4HB, PACSIN2,
PAH, PBX2, PICALM, PLEKHM2, PLEKHO2, PLG, PLXND1, PNPLA6, POR, PRKACA, PROC, PRODH2, PSAP, RAB35, RAB3IL1, RAB5C, RAPGEF1, RILP, RNF123, RP5-966M1.6, RRBP1, RXRA, SBNO2, SDF4, SERPINA1,
SERPINA4, SERPINC1, SERPIND1, SERPINF2, SLC12A4, SLC15A3, SLC22A1, SLC22A7, SLC2A2, SLC38A3, SLC39A14, SLC4A2, SMG5, SNTB1, SPHK1, SQSTM1, SRXN1, STK40, STOM, SUPT6H, TAOK2, TBC1D2B, TF, TFR2, TGFB1,
TGFBR2, TGOLN2, TLN1, TMBIM1, TMEM127, TMEM63B, TNIP1, TNS3, TOM1, TPCN1, TRAPPC10, TRIM25, TRIP10, UBR4, UGT2B10, UPF1, USP12, VASP, VTN, WDR1, WDR81, WDTC1, ZDHHC5, ZNF710, ZSWIM8

Gene set: Fetal edema
